Organism: Homo sapiens
Source: Enrichr library Rare Diseases AutoRIF ARCHS4 Predictions
Set type: genes associated with a disease
Resource: https://amp.pharm.mssm.edu/geneshot/

Genes (200):
HPX ARHGEF10L SERPINF2 SURF4 CYP27A1 RRBP1 PLEKHM2 SPSB1 CERS2 TMBIM1 SIRPA SLC22A7 SELENOP ASGR2 TF ANGPTL3 SAA4 TNFRSF1A ZDHHC5 ASL IL13RA1 TICAM1 CTSZ RAB5C BCL3
MBL2 MAT1A NFKB2 HP F9 SEC16B SLC66A2 C2 MYO9B MGAT4B ACAA1 AMBP APH1A HSD17B6 SNTB1 FGL1 TNS3 RP5-966M1.6 PROC VTN EHD1 ITIH2 UGT2B10 C4A ACADVL
SERPINC1 TGOLN2 SERPIND1 AGT MAPKAPK2 C3 CTSD SRC APOH TCIRG1 SLC38A10 CD68 C4BPA SLC15A3 CLCN7 KNG1 CFI A2M PPP6R2 UGT2B7 UPF1 LAMP1 TMEM63B CTSA MINK1
CYP2C9 PCK2 ORM2 RELB TNIP1 F2 SDF4 SERPINA4 DPYS FURIN WDR81 F7 ADH6 TRIM25 GRINA C5 HPN ABCG8 FCGRT RAB35 PNPLA6 APOC3 POR FGB ORM1
SLCO1B1 PSAP C8A APOA5 SQSTM1 HGD CPB2 MGAT1 GAK ATRN SLC2A2 ITIH3 APOC2 F11 GAA ARHGEF11 SERPINA7 SLC22A1 AGXT HPD EPHX1 RXRA RAPGEF1 SLC39A7 AFM
HNF4A ITIH1 SQOR ANXA11 HPR OSGIN1 CLPTM1 SBNO2 OGFR ALB APOC4-APOC2 CHMP4B CTDSP1 ARG1 ANG STK40 DNM2 FBRS TNFRSF14 ALDH4A1 PLG PXDC1 AHSG TDO2 MST1
P4HB ITIH4 GLYCTK NINJ1 KHNYN H6PD UGT1A4 ANAPC2 ARAP1 GRN CEBPB APOC1 ZC3H12A ACSM5 C8B IGF2R FGG MVP UNC93B1 PRODH2 NAGLU EHBP1L1 SPHK1 HGFAC NUCB1
C1QC F5 ISY1-RAB43 FTCD SLC39A14 C1RL ABCD1 LRP10 MOGS FGA TPCN1 HAO1 OAF MAN2B1 TOM1 TBC1D2B SLC38A3 PAH CFB SEC61A1 SEPHS2 TMEM127 MST1P2 GJB1 SERPINA1

Gene list: Alpha 1-antitrypsin deficiency
